# sensitive to brefeldin A (part 2 of 2)

Organism: Schizosaccharomyces pombe
Source: PomBase single-locus phenotype annotations

A phenotype observed in the vegetative growth phase of the life cycle in which cells show increased sensitivity to brefeldin A. Cells stop growing (and may die) at a concentration of brefeldin A that allows wild type cells to grow.

Genes whose perturbation gives this phenotype, continued:
- rcf1: rcf1delta (deletion, cell growth assay) PMID:37787768
- kti12 (elongator complex-associated protein Kti2): kti12delta (deletion, cell growth assay) PMID:37787768
- ilv3: ilv3delta (deletion, cell growth assay) PMID:37787768
- sol1: sol1delta (deletion, cell growth assay) PMID:37787768
- lys1: lys1delta (deletion, cell growth assay) PMID:37787768
- nup124: nup124delta (deletion, cell growth assay) PMID:37787768
- SPOM_SPBC32H8.01C: vfa1delta (deletion, cell growth assay) PMID:37787768
- cki3: cki3delta (deletion, cell growth assay) PMID:37787768
- tif452: tif452delta (deletion, cell growth assay) PMID:37787768
- bcs1: bcs1delta (deletion, cell growth assay) PMID:37787768
- tts1: tts1delta (deletion, cell growth assay) PMID:37787768
- SPOM_SPAC458.02C: SPAC458.02cdelta (deletion, cell growth assay) PMID:37787768
- ubp3: ubp3delta (deletion, cell growth assay) PMID:37787768
- cyr1: cyr1delta (deletion, cell growth assay) PMID:37787768
- erd101: erd101delta (deletion, cell growth assay) PMID:37787768
- scs7: scs7delta (deletion, cell growth assay) PMID:37787768
- SPOM_SPBC1861.05: SPBC1861.05delta (deletion, cell growth assay) PMID:37787768
- zhf1: zhf1delta (deletion, cell growth assay) PMID:37787768
- ptc4: ptc4delta (deletion, cell growth assay) PMID:37787768
- mag1: mag1delta (deletion, cell growth assay) PMID:37787768
- ade2: ade2delta (deletion, cell growth assay) PMID:37787768
- pof4: pof4delta (deletion, cell growth assay) PMID:37787768
- SPOM_SPAC27E2.11C: SPAC27E2.11cdelta (deletion, cell growth assay) PMID:37787768
- tra1: tra1delta (deletion, cell growth assay) PMID:37787768
- rad51: rad51delta (deletion, cell growth assay) PMID:37787768
- sus1: sus1delta (deletion, cell growth assay) PMID:37787768
- omt2: omt2delta (deletion, cell growth assay) PMID:37787768
- clr5: clr5delta (deletion, cell growth assay) PMID:37787768
- pom152: pom152delta (deletion, cell growth assay) PMID:37787768
- sil1: sil1delta (deletion, cell growth assay) PMID:37787768
- alg3: alg3delta (deletion, cell growth assay) PMID:37787768
- rpl2001: rpl2001delta (deletion, cell growth assay) PMID:37787768
- art1: art1delta (deletion, cell growth assay) PMID:37787768
- mug86: mug86delta (deletion, cell growth assay) PMID:37787768
- ppk15: ppk15delta (deletion, cell growth assay) PMID:15821139; ppk15delta (deletion, cell growth assay) PMID:37787768
- SPOM_SPCC794.03: SPCC794.03delta (deletion, cell growth assay) PMID:37787768
- sal3 (karyopherin/importin beta family nuclear import signal receptor Sal3): sal3delta (deletion, cell growth assay) PMID:37787768
- vas2: vas2delta (deletion, cell growth assay) PMID:37787768
- SPOM_SPAC922.04 (uncharacterized protein): SPAC922.04delta (deletion, cell growth assay) PMID:37787768
- hhp2: hhp2delta (deletion, cell growth assay) PMID:37787768
- meu32: meu32delta (deletion, cell growth assay) PMID:37787768
- SPOM_SPAC186.07C: SPAC186.07cdelta (deletion, cell growth assay) PMID:37787768
- dph6: dph6delta (deletion, cell growth assay) PMID:37787768
- mms1: mms1delta (deletion, cell growth assay) PMID:37787768
- dcd1: dcd1delta (deletion, cell growth assay) PMID:37787768
- uge1: uge1delta (deletion, cell growth assay) PMID:37787768
- ank1: ank1delta (deletion, cell growth assay) PMID:37787768
- nrd1: nrd1delta (deletion, cell growth assay) PMID:37787768
- SPOM_SPAC683.03: SPAC683.03delta (deletion, cell growth assay) PMID:37787768
- ppk14: ppk14delta (deletion, cell growth assay) PMID:37787768
- yip3: yip3delta (deletion, cell growth assay) PMID:37787768
- srp40: srp40delta (deletion, cell growth assay) PMID:37787768
- SPOM_SPBC1921.04C: SPBC1921.04cdelta (deletion, cell growth assay) PMID:37787768
- ddb1: ddb1delta (deletion, cell growth assay) PMID:37787768
- omh1: omh1delta (deletion, cell growth assay) PMID:37787768
- int6: int6delta (deletion, cell growth assay) PMID:37787768
- atg24: atg24delta (deletion, cell growth assay) PMID:37787768
- sfp47: sfp47delta (deletion, cell growth assay) PMID:37787768
- imt3: imt3delta (deletion, cell growth assay) PMID:37787768
- ely5: ely5delta (deletion, cell growth assay) PMID:37787768
- atp3: atp3delta (deletion, cell growth assay) PMID:37787768
- nap1: nap1delta (deletion, cell growth assay) PMID:37787768
- bfr1: bfr1delta (deletion, cell growth assay) PMID:21340088; bfr1delta (deletion, cell growth assay) PMID:24463365; bfr1delta (deletion, cell growth assay) PMID:37787768; 4 more
- fft3: fft3delta (deletion, cell growth assay) PMID:37787768
- mrpl1 (mitochondrial 54S ribosomal protein uL1m): mrpl1delta (deletion, cell growth assay) PMID:37787768
- aly1: aly1delta (deletion, cell growth assay) PMID:37787768
- met1: met1delta (deletion, cell growth assay) PMID:37787768
- hmt2: hmt2delta (deletion, cell growth assay) PMID:37787768
- cho1: cho1delta (deletion, cell growth assay) PMID:37787768
- mrpl50: mrpl50delta (deletion, cell growth assay) PMID:37787768
- glm1: glm1delta (deletion, cell growth assay) PMID:37787768
- SPOM_SPCC18.02: SPCC18.02delta (deletion, cell growth assay) PMID:37787768
- rmt1: rmt1delta (deletion, cell growth assay) PMID:37787768
- naa35: naa35delta (deletion, cell growth assay) PMID:37787768
- atf1: atf1delta (deletion, cell growth assay) PMID:37787768
- rad55: rad55delta (deletion, cell growth assay) PMID:37787768
- SPOM_SPAC1687.17C: SPAC1687.17cdelta (deletion, cell growth assay) PMID:37787768
- pex6: pex6delta (deletion, cell growth assay) PMID:37787768
- pcc1: pcc1delta (deletion, cell growth assay) PMID:37787768
- ngg1: ngg1delta (deletion, cell growth assay) PMID:37787768
- eaf7: eaf7delta (deletion, cell growth assay) PMID:37787768
- snx41: snx41delta (deletion, cell growth assay) PMID:37787768
- adg2: adg2delta (deletion, cell growth assay) PMID:37787768
- swt1: swt1delta (deletion, cell growth assay) PMID:37787768
- lys2: lys2delta (deletion, cell growth assay) PMID:37787768
- lsc1 (Lsk1 associated cyclin): lsc1delta (deletion, cell growth assay) PMID:37787768
- hal4: hal4delta (deletion, cell growth assay) PMID:15821139
- ogm4: ogm4delta (deletion, cell growth assay) PMID:37787768
- sec28: sec28delta (deletion, cell growth assay) PMID:37787768
- snz1: snz1delta (deletion, cell growth assay) PMID:37787768
- SPOM_SPNCRNA.383: SPNCRNA.383delta (deletion, cell growth assay) PMID:34984977
- coq9: coq9delta (deletion, cell growth assay) PMID:37787768
- ani1: ani1delta (deletion, cell growth assay) PMID:37787768
- omh6: omh6delta (deletion, cell growth assay) PMID:37787768
- plp1: plp1delta (deletion, cell growth assay) PMID:37787768
- alg9: alg9delta (deletion, cell growth assay) PMID:37787768
- mrf1: mrf1delta (deletion, cell growth assay) PMID:37787768
- cit1: cit1delta (deletion, cell growth assay) PMID:37787768
- sls1: sls1delta (deletion, cell growth assay) PMID:37787768
- nth1: nth1delta (deletion, cell growth assay) PMID:37787768
- bud23: bud23delta (deletion, cell growth assay) PMID:37787768
- rps1402: rps1402delta (deletion, cell growth assay) PMID:37787768
- SPOM_SPAC1782.02C: SPAC1782.02cdelta (deletion, cell growth assay) PMID:37787768
- rsa3: rsa3delta (deletion, cell growth assay) PMID:37787768
- SPOM_SPAC3C7.13C: SPAC3C7.13cdelta (deletion, cell growth assay) PMID:37787768
- cbm1: cbm1delta (deletion, cell growth assay) PMID:37787768
- rhp23 (UV excision repair protein rhp23): rhp23delta (deletion, cell growth assay) PMID:37787768
- SPOM_SPBC1E8.02: SPBC1E8.02delta (deletion, cell growth assay) PMID:37787768
- lys4: lys4delta (deletion, cell growth assay) PMID:37787768
- mtf2: mtf2delta (deletion, cell growth assay) PMID:37787768
- SPOM_SPAC25B8.08: SPAC25B8.08delta (deletion, cell growth assay) PMID:34984977
- kgd2: kgd2delta (deletion, cell growth assay) PMID:37787768
- kri1 (krr family protein): kri1delta (deletion, cell growth assay) PMID:37787768
- met3: met3delta (deletion, cell growth assay) PMID:37787768
- SPOM_SPAC1F12.10C: SPAC1F12.10cdelta (deletion, cell growth assay) PMID:37787768
- cys11: cys11delta (deletion, cell growth assay) PMID:37787768
- rok1 (ATP-dependent RNA helicase Rok1): rok1delta (deletion, cell growth assay) PMID:37787768
- sec65: sec65delta (deletion, cell growth assay) PMID:37787768
- cys2: cys2delta (deletion, cell growth assay) PMID:37787768
- rps1101: rps1101delta (deletion, cell growth assay) PMID:37787768
- ade3: ade3delta (deletion, cell growth assay) PMID:37787768
- sib2: sib2delta (deletion, cell growth assay) PMID:37787768
- erg5 (C-22 sterol desaturase Erg5): erg5delta (deletion, cell growth assay) PMID:37787768
- met6: met6delta (deletion, cell growth assay) PMID:37787768
- coa2: coa2delta (deletion, cell growth assay) PMID:37787768
- elf1: elf1delta (deletion, cell growth assay) PMID:37787768
- oxa101: oxa101delta (deletion, cell growth assay) PMID:37787768
- SPOM_SPAC56E4.03: SPAC56E4.03delta (deletion, cell growth assay) PMID:37787768
- knh4: knh4delta (deletion, cell growth assay) PMID:37787768
- eme1: eme1delta (deletion, cell growth assay) PMID:37787768
- cay1 (cactin): cay1delta (deletion, cell growth assay) PMID:37787768
- erg32: erg32delta (deletion, cell growth assay) PMID:37787768
- sft1: sft1delta (deletion, cell growth assay) PMID:37787768
- SPOM_SPBP23A10.17: SPBP23A10.17delta (deletion, cell growth assay) PMID:37787768
- mrpl44: mrpl44delta (deletion, cell growth assay) PMID:37787768
- etr1: etr1delta (deletion, cell growth assay) PMID:37787768
- cda1: cda1delta (deletion, cell growth assay) PMID:37787768
- SPOM_SPBC19C7.11: SPBC19C7.11delta (deletion, cell growth assay) PMID:37787768
- tma20: tma20delta (deletion, cell growth assay) PMID:37787768
- SPOM_SPAC32A11.02C: SPAC32A11.02cdelta (deletion, cell growth assay) PMID:37787768
- cqd1: cqd1delta (deletion, cell growth assay) PMID:37787768
- eif21: eif21delta (deletion, cell growth assay) PMID:37787768
- gcn3: gcn3delta (deletion, cell growth assay) PMID:37787768
- mlg1: mlg1delta (deletion, cell growth assay) PMID:37787768
- nab2: nab2delta (deletion, cell growth assay) PMID:37787768
- ubp16: ubp16delta (deletion, cell growth assay) PMID:37787768
- myp2: myp2delta (deletion, cell growth assay) PMID:37787768
- hos2: hos2delta (deletion, cell growth assay) PMID:37787768
- asp1: asp1delta (deletion, cell growth assay) PMID:37787768
- cdr1: cdr1delta (deletion, cell growth assay) PMID:15821139
- SPOM_SPAC30D11.14C: SPAC30D11.14cdelta (deletion, cell growth assay) PMID:37787768
- new11: new11delta (deletion, cell growth assay) PMID:37787768
- pek1: pek1delta (deletion, cell growth assay) PMID:37787768
- bgl2: bgl2delta (deletion, cell growth assay) PMID:37787768
- med13: med13delta (deletion, cell growth assay) PMID:37787768
- ckk2: ckk2delta (deletion, cell growth assay) PMID:15821139; ckk2delta (deletion, cell growth assay) PMID:37787768
- mdb1: mdb1delta (deletion, cell growth assay) PMID:37787768
- SPOM_SPAC30C2.08: SPAC30C2.08delta (deletion, cell growth assay) PMID:37787768
- atm1: atm1delta (deletion, cell growth assay) PMID:16849797
- atg20: atg20delta (deletion, cell growth assay) PMID:37787768
- mta1 (S-methyl-5-thioadenosine phosphorylase): mta1delta (deletion, cell growth assay) PMID:37787768
- tpp1: tpp1delta (deletion, cell growth assay) PMID:37787768
- mug27: mug27delta (deletion, cell growth assay) PMID:37787768
- SPOM_SPAC1327.01C: SPAC1327.01cdelta (deletion, cell growth assay) PMID:37787768
- SPOM_SPAC24B11.07C: SPAC24B11.07cdelta (deletion, cell growth assay) PMID:37787768
- cki2: cki2delta (deletion, cell growth assay) PMID:37787768
- flx1: flx1delta (deletion, cell growth assay) PMID:37787768
- hrd3: hrd3delta (deletion, cell growth assay) PMID:37787768
- fap1: fap1delta (deletion, cell growth assay) PMID:37787768
- arb1: arb1delta (deletion, cell growth assay) PMID:37787768
- ypt7: ypt7delta (deletion, cell growth assay) PMID:37787768
- sub1 (transcription coactivator PC4): sub1delta (deletion, cell growth assay) PMID:37787768
- caf5: caf5delta (deletion, cell growth assay) PMID:22840777
- apm4: apm4delta (deletion, cell growth assay) PMID:37787768
- atg11: atg11delta (deletion, cell growth assay) PMID:37787768
- ach1: ach1delta (deletion, cell growth assay) PMID:37787768
- sec71: sec71delta (deletion, cell growth assay) PMID:37787768
- saf5: saf5delta (deletion, cell growth assay) PMID:37787768
- cwf16: cwf16delta (deletion, cell growth assay) PMID:37787768
- meu13: meu13delta (deletion, cell growth assay) PMID:37787768
- naa20: naa20delta (deletion, cell growth assay) PMID:37787768
- tsn1: tsn1delta (deletion, cell growth assay) PMID:37787768
- rsv1: rsv1delta (deletion, cell growth assay) PMID:37787768
- gga21: gga21delta (deletion, cell growth assay) PMID:37787768
- SPOM_SPAC824.09C: age1delta (deletion, cell growth assay) PMID:37787768
- pqr1: pqr1delta (deletion, cell growth assay) PMID:37787768
- vps25: vps25delta (deletion, cell growth assay) PMID:37787768
- rqh1: rqh1delta (deletion, cell growth assay) PMID:37787768
- zrt1: zrt1delta (deletion, cell growth assay) PMID:37787768
- pha2: pha2delta (deletion, cell growth assay) PMID:37787768
- bqt3: bqt3delta (deletion, cell growth assay) PMID:37787768
- moa1: moa1delta (deletion, cell growth assay) PMID:37787768
- dph2: dph2delta (deletion, cell growth assay) PMID:37787768
- wdr44 (WD repeat-containing protein): wdr44delta (deletion, cell growth assay) PMID:34984977; wdr44delta (deletion, cell growth assay) PMID:37787768
- cuf1: cuf1delta (deletion, cell growth assay) PMID:37787768
- pvg3: pvg3delta (deletion, cell growth assay) PMID:37787768
- tlg2: tlg2delta (deletion, cell growth assay) PMID:37787768
- SPOM_SPAC7D4.13C: SPAC7D4.13cdelta (deletion, cell growth assay) PMID:37787768
- str1: str1delta (deletion, cell growth assay) PMID:37787768
- pmc3: pmc3delta (deletion, cell growth assay) PMID:37787768
- adh1 (alcohol dehydrogenase Adh1): adh1delta (deletion, cell growth assay) PMID:37787768
- hem14: hem14delta (deletion, cell growth assay) PMID:37787768
- dbp3: dbp3delta (deletion, cell growth assay) PMID:37787768
- git5: git5delta (deletion, cell growth assay) PMID:37787768
- pex12: pex12delta (deletion, cell growth assay) PMID:37787768
- SPOM_SPAC3H8.08C: SPAC3H8.08cdelta (deletion, cell growth assay) PMID:37787768
- ssr4: ssr4delta (deletion, cell growth assay) PMID:37787768
- SPOM_SPNCRNA.628: SPNCRNA.628delta (deletion, cell growth assay) PMID:34984977
- knd1: knd1delta (deletion, cell growth assay) PMID:37787768
- rps2201: rps2201delta (deletion, cell growth assay) PMID:37787768
- puf2: puf2delta (deletion, cell growth assay) PMID:37787768
- SPOM_SPBC660.17C: SPBC660.17cdelta (deletion, cell growth assay) PMID:37787768
- coa3: coa3delta (deletion, cell growth assay) PMID:37787768
- tal1: tal1delta (deletion, cell growth assay) PMID:37787768
- sti1: sti1delta (deletion, cell growth assay) PMID:37787768
- caa1: caa1delta (deletion, cell growth assay) PMID:37787768
- ilv1: ilv1delta (deletion, cell growth assay) PMID:37787768
- cgs2: cgs2delta (deletion, cell growth assay) PMID:37787768
- toe3: toe3delta (deletion, cell growth assay) PMID:37787768
- pvg5: pvg5delta (deletion, cell growth assay) PMID:37787768
- isu1: isu1delta (deletion, cell growth assay) PMID:37787768
- mrs3: mrs3delta (deletion, cell growth assay) PMID:37787768
- SPOM_SPNCRNA.382: SPNCRNA.382delta (deletion, cell growth assay) PMID:34984977
- SPOM_SPAC27E2.03C (Obg-like ATPase): ola1delta (deletion, cell growth assay) PMID:37787768
- leu3: leu3delta (deletion, cell growth assay) PMID:37787768
- SPOM_SPBC651.04: SPBC651.04delta (deletion, cell growth assay) PMID:37787768
- naa40: naa40delta (deletion, cell growth assay) PMID:37787768
- pmp1: pmp1delta (deletion, cell growth assay) PMID:37787768
- rpm2: rpm2delta (deletion, cell growth assay) PMID:37787768
- csn2: csn2delta (deletion, cell growth assay) PMID:37787768
- SPOM_SPAC17A2.11: SPAC17A2.11delta (deletion, cell growth assay) PMID:37787768
- svf1: svf1delta (deletion, cell growth assay) PMID:37787768
- mce1: mce1delta (deletion, cell growth assay) PMID:37787768
- SPOM_SPAC22F8.05: SPAC22F8.05delta (deletion, cell growth assay) PMID:37787768
- SPOM_SPCC320.03: rgt1delta (deletion, cell growth assay) PMID:37787768
- vac7: vac7delta (deletion, cell growth assay) PMID:37787768
- med1: med1delta (deletion, cell growth assay) PMID:37787768
- ltc2: ltc2delta (deletion, cell growth assay) PMID:37787768
- emc10: emc10delta (deletion, cell growth assay) PMID:37787768
- dph3: dph3delta (deletion, cell growth assay) PMID:37787768
- sec72: sec72delta (deletion, cell growth assay) PMID:37787768
- hht3: hht3delta (deletion, cell growth assay) PMID:37787768
- ptl2: ptl2delta (deletion, cell growth assay) PMID:37787768
- SPOM_SPAC9.02C: SPAC9.02cdelta (deletion, cell growth assay) PMID:37787768
- mti2: mti2delta (deletion, cell growth assay) PMID:37787768
- trm734: trm734delta (deletion, cell growth assay) PMID:37787768
- SPOM_SPCC16A11.03C: SPCC16A11.03cdelta (deletion, cell growth assay) PMID:37787768
- hhp1: hhp1delta (deletion, cell growth assay) PMID:15821139
- vps66: vps66delta (deletion, cell growth assay) PMID:37787768
- shd1: shd1delta (deletion, cell growth assay) PMID:24463365
- SPOM_SPCC594.02C: SPCC594.02cdelta (deletion, cell growth assay) PMID:37787768
- SPOM_SPBC1A4.04: SPBC1A4.04delta (deletion, cell growth assay) PMID:37787768
- ppk25: ppk25delta (deletion, cell growth assay) PMID:15821139
- but2: but2delta (deletion, cell growth assay) PMID:37787768
- rps2502: rps2502delta (deletion, cell growth assay) PMID:37787768
- pfl8: pfl8delta (deletion, cell growth assay) PMID:37787768
- elc1: elc1delta (deletion, cell growth assay) PMID:37787768
- SPOM_SPBC428.15: SPBC428.15delta (deletion, cell growth assay) PMID:34984977
- sgf11: sgf11delta (deletion, cell growth assay) PMID:37787768
- asr1: asr1delta (deletion, cell growth assay) PMID:37787768
- rga7: rga7delta (deletion, cell growth assay) PMID:37787768
- meu34 (ubiquitin-protein ligase E3 Meu34): meu34delta (deletion, cell growth assay) PMID:34984977
- snd1: snd1delta (deletion, cell growth assay) PMID:37787768
- hta1: hta1delta (deletion, cell growth assay) PMID:37787768
- rdh54: rdh54delta (deletion, cell growth assay) PMID:37787768
- kin1: kin1delta (deletion, cell growth assay) PMID:15821139
- rcr1: rcr1delta (deletion, cell growth assay) PMID:37787768
- leu2: leu2delta (deletion, cell growth assay) PMID:37787768
- trm82: trm82delta (deletion, cell growth assay) PMID:37787768
- gcn5: gcn5delta (deletion, cell growth assay) PMID:37787768
- trp1322: trp1322delta (deletion, cell growth assay) PMID:37787768
- asc1: asc1delta (deletion, cell growth assay) PMID:37787768
- SPOM_SPCC594.04C: SPCC594.04cdelta (deletion, cell growth assay) PMID:37787768
- pcm2: pcm2delta (deletion, cell growth assay) PMID:37787768
- sip1: sip1delta (deletion, cell growth assay) PMID:37787768
- par2: par2delta (deletion, cell growth assay) PMID:37787768
- sir1: sir1delta (deletion, cell growth assay) PMID:37787768
- SPOM_SPAC4G8.04 (GTPase-activating protein): SPAC4G8.04delta (deletion, cell growth assay) PMID:37787768
- atp16: atp16delta (deletion, cell growth assay) PMID:37787768
- SPOM_SPBPB2B2.14C: SPBPB2B2.14cdelta (deletion, cell growth assay) PMID:37787768
- dlc2: dlc2delta (deletion, cell growth assay) PMID:37787768
- srb11: srb11delta (deletion, cell growth assay) PMID:37787768
- SPOM_SPAC227.17C: rea1delta (deletion, cell growth assay) PMID:37787768
- nxt3: nxt3delta (deletion, cell growth assay) PMID:37787768
- gpi7: gpi7delta (deletion, cell growth assay) PMID:37787768
- pdp1: pdp1delta (deletion, cell growth assay) PMID:37787768
- nce103 (carbonate dehydratase): nce103delta (deletion, cell growth assay) PMID:37787768
- pof15: pof15delta (deletion, cell growth assay) PMID:37787768
- SPOM_SPCC4F11.03C: SPCC4F11.03cdelta (deletion, cell growth assay) PMID:37787768
- pcr1: pcr1delta (deletion, cell growth assay) PMID:37787768
- knh2: knh2delta (deletion, cell growth assay) PMID:37787768
- ppr8: ppr8delta (deletion, cell growth assay) PMID:37787768
- rnc1: rnc1delta (deletion, cell growth assay) PMID:37787768
- apl5: apl5delta (deletion, cell growth assay) PMID:37787768
- res2: res2delta (deletion, cell growth assay) PMID:37787768
- imp1: imp1delta (deletion, cell growth assay) PMID:37787768
- les1: les1delta (deletion, cell growth assay) PMID:37787768
- spc2: spc2delta (deletion, cell growth assay) PMID:37787768
- yps1: yps1delta (deletion, cell growth assay) PMID:37787768
- dbl8: dbl8delta (deletion, cell growth assay) PMID:37787768
- ste20: ste20delta (deletion, cell growth assay) PMID:27191590
- atp25: atp25delta (deletion, cell growth assay) PMID:37787768
- SPOM_SPAC4A8.06C: SPAC4A8.06cdelta (deletion, cell growth assay) PMID:37787768
- SPOM_SPAC1687.08: SPAC1687.08delta (deletion, cell growth assay) PMID:37787768
- srk1: srk1delta (deletion, cell growth assay) PMID:15821139
- tgd1: gal102delta (deletion, cell growth assay) PMID:37787768
- guf1: guf1delta (deletion, cell growth assay) PMID:37787768
- hem3: hem3delta (deletion, cell growth assay) PMID:37787768
- ivn1: ivn1delta (deletion, cell growth assay) PMID:37787768
- atg2: atg2delta (deletion, cell growth assay) PMID:37787768
- pdk1: pdk1delta (deletion, cell growth assay) PMID:15821139
- SPOM_SPBC1778.09: SPBC1778.09delta (deletion, cell growth assay) PMID:37787768
- SPOM_SPNCRNA.1559: SPNCRNA.1559+ (wild_type, Overexpression, cell growth assay) PMID:34984977
- fhn1 (eisosome assembly protein Fhn1): fhn1delta (deletion, cell growth assay) PMID:37787768
- nhp6: nhp6delta (deletion, cell growth assay) PMID:37787768
- oct1: oct1delta (deletion, cell growth assay) PMID:37787768
- arp1: arp1delta (deletion, cell growth assay) PMID:37787768
- zng1: zng1delta (deletion, cell growth assay) PMID:37787768
- mmd1: mmd1delta (deletion, cell growth assay) PMID:37787768
- cph1: cph1delta (deletion, cell growth assay) PMID:37787768
- tco1: tco1delta (deletion, cell growth assay) PMID:37787768
- ubp8: ubp8delta (deletion, cell growth assay) PMID:37787768
- gid10: gid10delta (deletion, cell growth assay) PMID:37787768
- SPOM_SPAC9G1.07 (Schizosaccharomyces specific protein): SPAC9G1.07delta (deletion, cell growth assay) PMID:37787768
- ent3: ent3delta (deletion, cell growth assay) PMID:37787768
- cbp4: cbp4delta (deletion, cell growth assay) PMID:37787768
- ade10: ade10delta (deletion, cell growth assay) PMID:37787768
- SPOM_SPAC1687.07: SPAC1687.07delta (deletion, cell growth assay) PMID:37787768
- rpl1101: rpl1101delta (deletion, cell growth assay) PMID:37787768
- SPOM_SPCC1494.08C: SPCC1494.08cdelta (deletion, cell growth assay) PMID:34984977; SPCC1494.08cdelta (deletion, cell growth assay) PMID:37787768
- gsa1: gsa1delta (deletion, cell growth assay) PMID:37787768
- cid14: cid14delta (deletion, cell growth assay) PMID:37787768
- cdt2: cdt2delta (deletion, cell growth assay) PMID:37787768
- SPOM_SPAC2H10.04: SPAC2H10.04delta (deletion, cell growth assay) PMID:37787768
- ura1: ura1delta (deletion, cell growth assay) PMID:37787768
- SPOM_SPCC825.01: SPCC825.01delta (deletion, cell growth assay) PMID:37787768
- klp5: klp5delta (deletion, cell growth assay) PMID:37787768
- wis2: wis2delta (deletion, cell growth assay) PMID:37787768
- fet4: fet4delta (deletion, cell growth assay) PMID:37787768
- SPOM_SPNCRNA.767: SPNCRNA.767delta (deletion, cell growth assay) PMID:34984977
- csm1: csm1delta (deletion, cell growth assay) PMID:37787768
- nto1: nto1delta (deletion, cell growth assay) PMID:37787768
- ltc1: ltc1delta (deletion, cell growth assay) PMID:37787768
- akr1: akr1delta (deletion, cell growth assay) PMID:37787768
- sib1: sib1delta (deletion, cell growth assay) PMID:37787768
- kgd1: kgd1delta (deletion, cell growth assay) PMID:37787768
- tor1: tor1delta (deletion, cell growth assay) PMID:27191590; tor1-I1816T (amino_acid_mutation, Not assayed or wild type, cell growth assay) PMID:27191590
- nvj2: nvj2delta (deletion, cell growth assay) PMID:37787768
- SPOM_SPAC4G8.08: mrs4delta (deletion, cell growth assay) PMID:37787768
- cox4: cox4delta (deletion, cell growth assay) PMID:37787768
- yos9: yos9delta (deletion, cell growth assay) PMID:37787768
- trm2: trm2delta (deletion, cell growth assay) PMID:37787768
- lac1: lac1delta (deletion, cell growth assay) PMID:37787768
- pet117: pet117delta (deletion, cell growth assay) PMID:37787768
- did4: did4delta (deletion, cell growth assay) PMID:37787768
- erp5: erp5delta (deletion, cell growth assay) PMID:37787768
- cul4 (CLRC complex subunit, cullin 4): cul4delta (deletion, cell growth assay) PMID:37787768
- gbs1: gbs1delta (deletion, cell growth assay) PMID:37787768
- mde1: mde1delta (deletion, cell growth assay) PMID:37787768
- cid1: cid1delta (deletion, cell growth assay) PMID:37787768
- gyp7: gyp7delta (deletion, cell growth assay) PMID:37787768
- moe1: moe1delta (deletion, cell growth assay) PMID:34984977
- apc14: apc14delta (deletion, cell growth assay) PMID:37787768
- rmt2: rmt2delta (deletion, cell growth assay) PMID:37787768
- htr12: htr12delta (deletion, cell growth assay) PMID:37787768
- pck1: pck1delta (deletion, cell growth assay) PMID:37787768
- tma23: tma23delta (deletion, cell growth assay) PMID:37787768
- sgf29: sgf29delta (deletion, cell growth assay) PMID:37787768
- alg6: alg6delta (deletion, cell growth assay) PMID:37787768
- btb2: btb2delta (deletion, cell growth assay) PMID:37787768

Identifier: FYPO:0001501
Synonyms: hypersensitive to brefeldin A; sensitive to BFA; sensitive to brefeldin A during vegetative growth
Parent terms: is a increased sensitivity to chemical during vegetative growth
